microRNA set: Pofut1
Species: Mus musculus
Database: miEAA, miRTarBase mature

microRNAs (26):
- mmu-miR-149-5p
- mmu-miR-15a-5p
- mmu-miR-1b-5p
- mmu-miR-297b-3p
- mmu-miR-3089-5p
- mmu-miR-329-3p
- mmu-miR-34a-5p
- mmu-miR-34b-5p
- mmu-miR-34c-5p
- mmu-miR-362-3p
- mmu-miR-362-5p
- mmu-miR-466a-3p
- mmu-miR-466b-3p
- mmu-miR-466c-3p
- mmu-miR-466d-3p
- mmu-miR-466e-3p
- mmu-miR-466f-3p
- mmu-miR-466i-3p
- mmu-miR-466m-3p
- mmu-miR-466n-3p
- mmu-miR-466o-3p
- mmu-miR-466p-3p
- mmu-miR-467g
- mmu-miR-665-3p
- mmu-miR-669f-3p
- mmu-miR-669m-3p
